# NONHSAG053777

Organism: Homo sapiens
Source: miEAA, NPInter mature

microRNAs (10):
- hsa-miR-378c
- hsa-miR-378b
- hsa-miR-331-3p
- hsa-miR-378d
- hsa-miR-378e
- hsa-miR-378i
- hsa-miR-378h
- hsa-miR-378f
- hsa-miR-422a
- hsa-miR-378a-5p
